Organism: Homo sapiens
Source: Enrichr library Rummagene transcription factors
Set type: gene sets mined from supplementary tables of open-access papers
Resource: https://rummagene.com/

Genes (27):
C1QTNF2, CEACAM21, DDX5, EPSTI1, FMNL1, GDF1, GLI1, GMIP, GPR171, IGFBP6, JADE1, MAP4K4, MEX3C, MSC, MT1X, MT2A, MTHFD2, MYD88, PARVG, PIGR, PLEKHG2, PSTPIP2, PUM3, SDC3, SELPLG,
SPRY4, TUBA1B

Gene list: PMC10363146-41598 2023 38681 MOESM1 ESM.pdf-427-PRRX1 PRRX1
Study: PMC10363146
